Organism: Drosophila melanogaster
Source: Alliance of Genome Resources curated wild-type expression
Further genes annotated only to more specific terms: 357

Genes expressed here (25):
- Sec61alpha (Sec61 alpha subunit): (adult stage, in situ reporter) PMID:18355804
- CtsF (Cathepsin F): (adult stage, in situ reporter) PMID:18355804
- Lasp (lasp): (adult stage, immunohistochemistry) PMID:18655828
- Surf4 (Surfeit 4): (adult stage, in situ reporter) PMID:18355804
- Mettl3 (Methyltransferase like 3): (spermatogenesis, immunohistochemistry) PMID:33038528
- how (held out wings): (adult stage, immunohistochemistry) PMID:20362539
- Ptp61F (Protein tyrosine phosphatase 61F): (adult stage, RNA in situ) PMID:22580161; (spermatogenesis, RNA in situ) PMID:22580161
- Imp (IGF-II mRNA-binding protein): (adult stage, in situ reporter) PMID:18820448
- gw (gawky): (spermatogenesis, immunohistochemistry) PMID:23122292
- mei-P26 (meiotic P26): (spermatogenesis, immunohistochemistry) PMID:23122292
- Sec63 (Secretory 63): (adult stage, in situ reporter) PMID:18355804
- chb (chromosome bows): (adult stage, immunohistochemistry) PMID:23520495
- Calr (Calreticulin): (adult stage, in situ reporter) PMID:18355804
- par-1 (par-1): (adult stage, in situ reporter) PMID:18355804
- Sap-r (Saposin-related): (adult stage, in situ reporter) PMID:18355804
- Phf7 (PHD finger protein 7): (spermatogenesis, in situ reporter) PMID:22595675; (adult stage, in situ reporter) PMID:22595675
- l(1)G0320 (lethal (1) G0320): (adult stage, in situ reporter) PMID:18355804
- sgg (shaggy): (adult stage, in situ reporter) PMID:18355804
- eya (eyes absent): (adult stage, in situ reporter) PMID:18593558
- tmod (tropomodulin): (adult stage, immunohistochemistry) PMID:18355804; (adult stage, in situ reporter) PMID:18355804
- Rtnl1 (Reticulon-like1): (adult stage, in situ reporter) PMID:18355804
- zfh1 (Zn finger homeodomain 1): (adult stage, immunohistochemistry) PMID:18593558
- bab1 (bric a brac 1): (adult stage, in situ reporter) PMID:12324949
- scrib (scribble): (adult stage, in situ reporter) PMID:18355804
- Pdi (Protein disulfide isomerase): (adult stage, in situ reporter) PMID:18355804

Structure: male germline cyst
Unit of spermatogenic differentiation consisting of a pair of cyst cells enclosing the developing germline cells.
Identifier: FBbt:00007136
Parent terms: is a germline cyst; is a male-specific anatomical entity; part of testis
Child terms with annotated genes: cyst cell of testis (52); spermatocyte cyst (226); spermatid cyst (142); spermatogonial cyst (130)
